Organism: Rattus norvegicus
Source: Gene Ontology annotations
Aspect: biological process
Evidence codes: IEA electronic annotation; ISO sequence orthology; ISS sequence or structural similarity

Genes annotated directly (6):
- Cx3cl1 (C-X3-C motif chemokine ligand 1): involved in, ISS; ISO
- Itgb1bp1: involved in, IEA; ISO
- Mzb1 (marginal zone B and B1 cell-specific protein): involved in, ISS; IEA; ISO
- Col16a1 (collagen type XVI alpha 1 chain): involved in, IEA; ISO
- Lrp12 (LDL receptor related protein 12): acts upstream of or within, ISO
- Fermt2 (FERM domain containing kindlin 2): involved in, IEA; ISO

Genes annotated directly: involved in, ISO (5):
- Krit1 (KRIT1, ankyrin repeat containing)
- Cxcl12 (C-X-C motif chemokine ligand 12)
- Fn1 (fibronectin 1)
- Tln1 (talin 1)
- Fermt3 (FERM domain containing kindlin 3)

GO term: integrin activation
The aggregation, arrangement and bonding together of an integrin, a heterodimeric adhesion receptor formed by the non-covalent association of particular alpha and beta subunits, that lead to the increased affinity of the integrin for its extracellular ligands.
Identifier: GO:0033622
Synonyms: integrin complex activation; integrin complex assembly
Parent terms: is a protein-containing complex assembly
